gw8510
Homo sapiens, DSigDB

Evidence: kinase inhibitor profiling, Roche panel

Targets (17):
- AURKB (aurora kinase B): Ki 3.98107 nM
- BRSK1 (BR serine/threonine kinase 1): Ki 12.5893 nM
- CLK4 (CDC like kinase 4): Ki 6.30957 nM
- DYRK1A (dual specificity tyrosine phosphorylation regulated kinase 1A): Ki 7.94328 nM
- FGFR3 (fibroblast growth factor receptor 3): Ki 12.5893 nM
- FLT1 (fms related receptor tyrosine kinase 1): Ki 10.0 nM
- FLT3 (fms related receptor tyrosine kinase 3): Ki 3.16228 nM
- FLT4 (fms related receptor tyrosine kinase 4): Ki 3.16228 nM
- GSK3A (glycogen synthase kinase 3 alpha): Ki 3.98107 nM
- GSK3B (glycogen synthase kinase 3 beta): Ki 3.16228 nM
- MAP4K2 (mitogen-activated protein kinase kinase kinase kinase 2): Ki 7.94328 nM
- MELK (maternal embryonic leucine zipper kinase): Ki 6.30957 nM
- PKN2 (protein kinase N2): Ki 6.30957 nM
- PLK4 (polo like kinase 4): Ki 12.5893 nM
- PRKAA1 (protein kinase AMP-activated catalytic subunit alpha 1): Ki 3.98107 nM
- RET (ret proto-oncogene): Ki 12.5893 nM
- STK17A (serine/threonine kinase 17a): Ki 3.98107 nM
